# Anal squamous cell carcinoma

Organism: Homo sapiens
Source: Enrichr library DisGeNET
Set type: genes associated with a disease
Resource: https://www.disgenet.org

Genes (13):
- AKT1 (AKT serine/threonine kinase 1)
- BRAF (B-Raf proto-oncogene, serine/threonine kinase)
- CDKN2A (cyclin dependent kinase inhibitor 2A)
- DCC (DCC netrin 1 receptor)
- EGFR (epidermal growth factor receptor)
- KRAS (KRas proto-oncogene, GTPase)
- MACROH2A2 (macroH2A.2 histone)
- MDM2 (MDM2 proto-oncogene)
- NELFE (negative elongation factor complex member E)
- PIK3CA (phosphatidylinositol-4,5-bisphosphate 3-kinase catalytic subunit alpha)
- RIMS2 (regulating synaptic membrane exocytosis 2)
- TP53 (tumor protein p53)
- TSC1 (TSC complex subunit 1)
